Gene list: MP_PODOCYTE_FOOT_PROCESS_EFFACEMENT
Species: Mus musculus
Database: MSigDB 2026.2.Mm, Mammalian Phenotype Ontology
Description: a podocyte reaction to injury or damage characterized by flattening of foot processes due to gradual simplification of the interdigitating foot process; the whole podocyte looks flat due to retraction, widening, and shortening of the processes of each podocyte while the frequency of filtration slits is reduced, giving the appearance of a continuous cytoplasmic sheet covering the glomerular basement membrane
Exact source: MP:0008140

Members (41):
Actn4, Ampd2, Bcl2, C3, Cd151, Clec2h, Clic5, Col17a1, Col18a1, Col4a1, Col4a3, Col4a4, Col4a5, Crim1, Emcn, Fas, Gne, Gprc5a, Grm1, Gstk1, Gt(ROSA)26Sor, Hprt1, Itga1, Itsn2, Lama5,
Mafb, Magi2, Mpv17, Myh9, Myo1e, Myo9a, Nphs1, Nphs2, Pdss2, Pik3c2a, Rhpn1, Rrm2b, Sgpl1, Tnfaip2, Wt1, Wtip
